# PPP2R5E

Organism: Homo sapiens
Source: Enrichr library BioPlex 2017
Set type: proteins that physically interact with the named protein or belong to its complex
Resource: http://bioplex.hms.harvard.edu/

Genes (24):
BRME1, C1QL4, CCNG1, CCNG2, CDK17, CRIP1, DCAF11, DCLRE1C, DNASE2B, FAM43A, GJB7, KLF15, LPAR4, MOS, PACC1, PPP2CB, PRR14, RPS27, VSIG1, VTI1B, WNT3A, ZFPL1, ZNF517, ZNF785
